glucosamine-6-phosphate deaminase activity
Caenorhabditis elegans, Gene Ontology annotations

Catalysis of the reaction: D-glucosamine 6-phosphate + H2O = beta-D-fructose 6-phosphate + NH4.

Identifier: GO:0004342
Parent terms: is a deaminase activity
Aspect: molecular function
Evidence codes: IBA biological aspect of ancestor; IEA electronic annotation; ISS sequence or structural similarity

Genes annotated directly (1):
- T03F6.3 (Glucosamine-6-phosphate deaminase): enables, IEA; ISS; IBA
